# regulation of dopamine uptake involved in synaptic transmission

Organism: Bos taurus
Source: Gene Ontology annotations
Aspect: biological process
Evidence codes: IEA electronic annotation

Any process that modulates the frequency, rate or extent of the directed movement of the catecholamine neurotransmitter dopamine into a cell.

Genes annotated directly (1):
- TOR1A (torsin family 1 member A): involved in, IEA

Further genes annotated to more specific terms (1):
SNCA

Identifier: GO:0051584
Synonyms: regulation of dopamine import involved in synaptic transmission
Parent terms: is a regulation of neurotransmitter uptake
Regulates: regulates dopamine uptake involved in synaptic transmission
Child terms with annotated genes: negative regulation of dopamine uptake involved in synaptic transmission (1)
